Gene list: MP_THICK_PULMONARY_VALVE_CUSPS
Species: Mus musculus
Database: MSigDB 2026.2.Mm, Mammalian Phenotype Ontology
Description: an increase in the ratio of the pulmonary valve cusp thickness to the pulmonary artery wall thickness
Exact source: MP:0010605

Members (10):
- Actn2 (actinin alpha 2)
- Ackr3 (atypical chemokine receptor 3)
- Egr2 (early growth response 2)
- Tgfb2 (transforming growth factor, beta 2)
- Adam19 (ADAM metallopeptidase domain 19)
- Ntf3 (neurotrophin 3)
- Adam17 (a disintegrin and metallopeptidase domain 17)
- Gata4 (GATA binding protein 4)
- Vgll4 (vestigial like family member 4)
- Foxc1 (forkhead box C1)
